Organism: Caenorhabditis elegans
Source: Alliance of Genome Resources curated wild-type expression

Genes expressed here (8):
- cho-1 (High-affinity choline transporter 1): (Nematoda Life Stage, in situ reporter) PMID:26705699
- egl-2 (Potassium voltage-gated channel protein eag): (Nematoda Life Stage, expression assay) PMID:32240955
- lgc-35 (Gamma-aminobutyric acid receptor subunit beta): (Nematoda Life Stage, in situ reporter) PMID:25673867
- lin-29 (C2H2-type domain-containing protein;Zinc finger transcription factor lin-29): (Nematoda Life Stage, immunohistochemistry) PMID:9986728
- sra-1 (Serpentine receptor class alpha-1): (Nematoda Life Stage, in situ reporter) PMID:7585938
- sra-6 (Serpentine receptor class alpha-6): (Nematoda Life Stage, in situ reporter) PMID:7585938
- top-1 (DNA topoisomerase 1): (Nematoda Life Stage, in situ reporter) PMID:22452997
- unc-17 (Vesicular acetylcholine transporter unc-17): (Nematoda Life Stage, in situ reporter) PMID:26705699

Structure: SPVL
Sensory neuron of copulatory spicle in male, cilliated, open to outside at tip of spicule
Identifier: WBbt:0004964
Parent terms: is a SPV; part of copulatory spicule left
